# ZNF780A (zinc finger protein 780A)

Organism: Homo sapiens
Source: ChEA3 tissue library, cervix
Content: genes co-expressed with the factor in samples of this tissue

Co-expressed genes (299):
B4GALNT2, CEP295, EFHC1, TIGD1, USP34, CLASP2, ANKRD36, ARID2, CCDC144BP, ERCC6L2, BIRC6, INTU, SHPRH, PUS7L, ZNF37BP, ATM, ANKRD36C, RP11-453N18.1, ZNF562, TRAPPC3L, SMAD2, SCAI, GDAP2, ALMS1, TEX9,
ZNF224, APOL4, CCDC122, DDHD1, SHC4, MON2, RGPD8, SREK1, ZNF460, RP11-646I6.3, THADA, NUDT13, AGO3, GADL1, SLC25A16, ZNF587B, EIF3FP1, CCT6A3P, MDM4, CCDC169, VPS13A, KDM5A, RANBP17, RIF1, CFAP69,
MAPKAPK5, REV3L, ZBED6, CLN5, AVL9, LDHAL6CP, MGA, TMEM161B, MLH3, RP11-75A9.3, CDC42P1, TAF1D, ZNF445, DUXAP9, TAS2R31, TRPM7, RP11-124L9.2, MPHOSPH9, BRWD1, PCNX1, NXNL2, ATR, TAS2R30, ASH1L, SMG1P1,
RNF138P1, ZBTB37, RP11-1070B7.3, DDX18P1, ZNF451, CYB5R5, VPS13B, ZDBF2, RP11-203I2.2, GK5, NAA25, CTD-2311M21.2, POLQ, TAS2R19, RP11-556O9.4, RP11-107K17.2, TAS2R4, ERVFRD-1, ERVW-1, NCBP3, NHLRC2, NF1, CEP192, AC024560.3, TAS2R18P,
MCM8, HIF1AN, RP11-578F21.1, ZNF280D, NABP1, DMTF1, ALG10B, RP5-966M1.4, SMG1P5, KNTC1, SCAF11, B3GAT1, TNPO1P1, SMCHD1, BMS1P22, RP11-475E11.2, TAS2R15P, UNC80, PDE10A, OPHN1, LRIG2, ORC4, LCOR, CCDC14, EIF4A2,
EDRF1, ATP10B, RP11-603K19.1, ZNF471, SMG1, VWDE, KATNBL1P3, FGF13, YAF2, SLC16A4, LRRC37A2, BMS1P1, RP11-177N22.2, SPICE1, TUT4, MEGF11, GGNBP2, HERC2P9, UBR3, ZNF37A, NOPCHAP1, RBM12B, S100PBP, RPAP2, RP11-289A15.1,
FANCB, ZNF621, SPG11, RGR, EFCAB6, EFCAB13, MRE11, SMG1P3, SARM1, ZBED5, CASP8, SDHCP3, TAS2R50, POTEC, RP11-56B16.1, VPS13C, SEC14L5, RALGAPA1, REV1, CHD9, HELLS, SRSF10, GEN1, TOR1AIP2, UBR2,
IRGQ, TARBP1, C1GALT1P1, FAM228B, TECRL, RBM39, BTAF1, FAM149B1, WEE1, TMEM182, FNTA, SMG1P7, PFN1P2, ARHGAP11B, AKR1B15, SYNE2, SLC60A2, WDR11, TTN, RP1-315G1.1, VPS26BP1, NR2C2, DMXL2, TUBB4BP2, CCNT2,
OTULIN, MDN1, TIMM23B, RHEBP3, ANKRD36B, KMT2C, TSEN2, ZDHHC17, ZNF791, CHD1, MTMR9, HMGB3P14, CEP350, RP11-532F6.2, WASH5P, TAS2R14, ZNF623, PTPN4, HMGB3P21, ENTPD4, N4BP2L2, CPLANE1, RP11-123N4.4, RBM15, KCTD4,
RP11-343C2.10, SPIN3, OR7E162P, SLC6A20, ZNF714, SMG1P6, CEP152, SMG1P4, HSPA8P19, RP11-406H23.5, RGPD6, SMIM18, OR7E100P, RP11-420K10.1, MED17, GAPDHP39, BDP1, GPR135, ADAM32, UGGT2, CCDC171, NFX1, AC064850.4, AC011330.5, ANKRD10,
ZNF195, LARP4P, PRR14L, AC005042.2, SMG1P2, ZYG11A, EFCAB3, MTBP, RP11-1264N5.1, FTH1P24, SECISBP2, MTHFD1P1, DDX18P5, ABI2, PIK3C2A, GPR22, PPIP5K2, MMS22L, MCM9, CCDC144A, RP11-506H20.2, PHIP, RP11-278C7.2, PRKDC, RC3H1,
ZFX, PLEKHA1, RIMKLB, AC092881.1, RP11-39E3.5, TTC14, PCF11, CCNJP2, ZNF655, SETX, HECTD2, GAPDHP42, PEX1, HERC1, KCTD9P1, EPPIN, DCAF13P3, ZNF619, KIAA0825, ZNF252P, FBXL20, ARL17A, RP11-1023L17.1, RANBP2
